Compound: LANSOPRAZOLE SULFIDE
Species: Homo sapiens
Database: Probes & Drugs

Targets (7):
- CYP1A2 (cytochrome P450 family 1 subfamily A member 2): biochemical pActivity 5.45
- CYP2C19 (cytochrome P450 family 2 subfamily C member 19): biochemical pActivity 5.8
- CYP2C9 (cytochrome P450 family 2 subfamily C member 9): biochemical pActivity 4.95
- CYP2D6 (cytochrome P450 family 2 subfamily D member 6 (gene/pseudogene)): biochemical pActivity 6.4
- CYP3A4 (cytochrome P450 family 3 subfamily A member 4): biochemical pActivity 4.95
- NPC1 (NPC intracellular cholesterol transporter 1): biochemical pActivity 5.45
- RAB9A (RAB9A, member RAS oncogene family): biochemical pActivity 5.5
